Organism: Mus musculus
Source: Alliance of Genome Resources disease annotations
Evidence codes: IEA electronic annotation; TAS traceable author statement

Associated genes (3):
- Arl6 (ADP-ribosylation factor-like 6): implicated via orthology, IEA based on ARL6 (Hsa)
- Bbs1: implicated, TAS (Bbs1<Gt1Nk>) PMID:15322545; TAS (Bbs1<tm2Vcs>) PMID:23160237; TAS (Bbs1<tm1Vcs>) PMID:18032602 | implicated via orthology, IEA based on BBS1 (Hsa)
- Ccdc28b (coiled coil domain containing 28B): implicated via orthology, IEA based on CCDC28B (Hsa)

Disease: Bardet-Biedl syndrome 1
A Bardet-Biedl syndrome that has material basis in homozygous mutation in the BBS1 gene on chromosome 11q13.
Identifier: DOID:0110123
Synonyms: Bardet-Biedl syndrome type 1; BBS1; BBS1-RELATED CILIOPATHY; BBS1-RELATED CONDITION
Parent terms: is a Bardet-Biedl syndrome
